Organism: Xenopus laevis
Source: Gene Ontology annotations
Aspect: molecular function
Evidence codes: ISS sequence or structural similarity

Genes annotated directly (2):
- colec11.L (collectin subfamily member 11 L homeolog): enables, ISS
- loxl2.L (lysyl oxidase like 2 L homeolog): enables, ISS

GO term: oligosaccharide binding
Binding to an oligosaccharide, a molecule with between two and (about) 20 monosaccharide residues connected by glycosidic linkages.
Identifier: GO:0070492
Parent terms: is a carbohydrate binding
